Gene set: Medium-chain acyl-coenzyme A dehydrogenase deficiency
Species: Homo sapiens
Database: Enrichr library Rare Diseases AutoRIF ARCHS4 Predictions
Set type: genes associated with a disease
Resource: https://amp.pharm.mssm.edu/geneshot/

Genes (200):
A1CF, A2M, AADAC, ABCB11, ABCB4, ABCC2, ABCC6, ABCG5, ABCG8, ACOT12, ACOX2, ACSM2A, ACSM2B, ACSM5, ADH1A, ADH1B, ADH1C, ADH4, ADH6, AFM, AGT, AGXT, AGXT2, AHSG, AKR1C4,
ALB, ALDH1L1, ALDH4A1, AMBP, ANG, ANGPTL3, AOX1, APCS, APOA5, APOB, APOC1, APOC2, APOC3, APOC4-APOC2, APOF, APOH, ARG1, ASGR1, ASGR2, ASL, BAAT, BHMT, BHMT2, C2, C2orf72,
C3, C3P1, C4A, C4B, C4BPA, C4B_2, C5, C6, C8A, C8B, C9, CES1, CFB, CFH, CFHR1, CFHR2, CFHR3, CFHR4, CFHR5, CFI, CP, CPB2, CYP2A6, CYP2C18, CYP2C8,
CYP2C9, CYP2D6, CYP2E1, CYP2J2, CYP4A11, CYP4A22, CYP4F12, CYP4F2, CYP8B1, DPYS, EHHADH, ENTPD5, EPHX1, F11, F12, F13B, F2, F5, F7, F9, FABP1, FGA, FGB, FGG, FGL1,
FMO3, FMO5, FTCD, G6PC1, GBP7, GCKR, GJB1, GLYAT, GLYCTK, GPT, GYS2, HABP2, HAO1, HAO2, HGD, HGFAC, HNF4A, HP, HPD, HPN, HPR, HPX, HRG, HSD17B6, HYAL1,
INHBC, ITIH1, ITIH2, ITIH3, ITIH4, KHK, KNG1, LDHD, LPA, MAOB, MAT1A, MBL2, MLXIPL, MST1, MST1P2, MTARC2, MTND4P20, NAT2, NR1H4, NR1I2, ORM1, ORM2, OTC, PAH, PC,
PCK1, PCK2, PCYT2, PIPOX, PLG, PLGLB2, PON1, POR, PROC, PRODH2, RBP4, RBP5, RGN, RP4-608O15.3, RP5-966M1.6, SAA4, SEC16B, SELENOP, SEMA4G, SERPINA1, SERPINA10, SERPINA11, SERPINA4, SERPINA5, SERPINA7,
SERPINC1, SERPIND1, SERPINF2, SHMT1, SLC22A1, SLC22A7, SLC25A47, SLC27A2, SLC28A1, SLC2A2, SLC38A3, SLC39A14, SLCO1B1, TAT, TDO2, TF, TMPRSS6, TMT1A, UGT1A3, UGT1A4, UGT2B10, UGT2B4, UGT2B7, UROC1, VTN
